Curated Gene Ontology annotations of one organism
Evidence codes: EXP inferred from experiment

extracellular region (cellular component, GO:0005576)
- P0C7P9 (Delta-actitoxin-Bcg1b): located in, EXP PMID:18342901
- P0C7Q0 (Delta-actitoxin-Bcg1c): located in, EXP PMID:18342901

nematocyst (cellular component, GO:0042151)
- P0C7P9: located in, EXP PMID:18342901
- P0C7Q0: located in, EXP PMID:18342901

Organism: Bunodosoma cangicum
